# ZNF682 (zinc finger protein 682)

Organism: Homo sapiens
Source: ChEA3 tissue library, lung
Content: genes co-expressed with the factor in samples of this tissue

Co-expressed genes (300):
ARID4A FNBP1P1 IGHVII-28-2 CTD-2651B20.5 PPATP1 ZNF791 RP11-341N2.5 RP11-90H3.1 FBXO25 RPL31P12 CTRC RPL10P5 RPL34P31 NUDT17 RP11-157L3.11 NELFA ZNF573 MCM8 DBR1 MAP1LC3C SFTA3 ZNF43 ZNF736 AF111168.1 SRSF11
ELMOD1 ATF7IP2 ZNF738 RP5-859M6.1 AC026248.1 ZNF90 ZNF266 MXD4 DMTF1 PRDM7 ZMAT1 FAM229A FLT3LG BNIPL ANKRD13C CES4A MFSD8 ZNF83 BBIP1 RBM26 SMIM31 ANKRD6 SYCE1L ZNF737 ZNF326
ATP8A1 ZNF525 ARGLU1 TFAP4 ECHDC2 RNF212 NKTR EEF1GP3 RP11-255H23.2 GDPD1 ZNF33A ZNF700 CDKL2 RPL34 RBM6 ZNF799 ZMYM6 ZNF117 ABC7-42404400C24.1 TRHDE PPP1R13B CTB-167G5.6 NFIA ZNF662 ZNF826P
AC093642.5 ZNF107 WSB1 FBXO16 GTF2IP1 DDX17 TRPM1 TAPT1 GTF2IRD2B FAM184A ZNF204P RP11-1016B18.1 ZNF20 SEC14L6 ZNF385B RPL3P13 ZNF114 HPS1 N4BP2L2 HLF RCOR3 TDRD10 ENY2 INO80D OGA
OTUD3 CCL28 ACADL GALNT17 RP11-365F18.3 CTD-2623N2.3 TMPRSS2 ATG14 RP11-485M7.1 UNC13B FAM111A HNRNPH1 EPB41L5 GSAP PLA2G4F RPL23AP17 CDH18 RASL10B ZBTB44 PCSK2 RP11-113K21.1 ZNF124 EIF4EP4 SIPA1L2 ADGRF5
AMY2B SLC25A27 SELENBP1 PCMTD2 DEFB133 RP11-97F8.1 RPS3P1 RPL23AP15 FAM27D1 AC080002.1 CH17-333M13.1 JPH1 ZNF736P1Y RNPC3 RP11-585K6.2 RPL29P12 AC007387.2 RHOT1 CATSPERT MST1L ID4 ZNF714 CIRBP RMDN1 PAN2
TRMT112P1 GPD1L FKTN MAGI3 FNIP2 NKX2-1 AC027612.1 DOP1A AC007325.1 TMEM243 SLC10A1 SH3YL1 PAG1 OTUD4 RP5-882O7.1 BNIP3P39 PTCHD3P2 SNX30 ESYT3 RP11-775L16.1 CCDC186 PRPF39 AC008280.1 ARHGEF2 RP11-411G2.1
ZNF704 HSPE1P2 GAB1 LRRC36 ZNF254 CLK1 UNC45B MS4A5 PPP2R5A CYP4V2 C1orf116 SMCO1 HNRNPDL SNX25 ZNF841 XRCC6P1 PHYKPL CERT1 RFFL ATP13A4 AC066692.3 RP11-341G5.2 BNIP3P24 CTD-2245F17.3 RP11-472F19.1
CADPS2 DOP1B CPAMD8 ZNF814 RPL23AP61 FHDC1 RP11-298A10.1 ZRANB2 FAM204BP ARMCX4 CGNL1 RGPD6 CENATAC ATP11A PRODH PIGK SENP6 ZNF678 PPP3CA RMC1 EZH1 RP11-738O11.13 LRP2BP KIAA1143 ZNF257
ZNF708 ZNF528 RP11-791G16.2 ROS1 ZNF808 CEP68 RBSN NPHP3 RFX4 AC087163.2 AXIN2 NOD1 QSER1 SLC34A2 TRAF5 CYP4Z1 YTHDC1 HSD11B2 ZNF559 SCTR PHKBP2 ZNF680 LAIR2 ANKRD29 ARRDC3
OCLN ZNF676 RP11-203P23.2 RSRP1 ESRP2 KLHL3 TTPA GLS RC3H1 GSTA4 BNIP3P22 RPS8P6 ELAPOR2 ZSCAN18 GPBP1L1 GRAMD2A AFF3 ZNF160 GOLGA8A NPNT ZNF91 SECISBP2L CYP4F8 RP5-1174J21.1 RP11-218F4.2
ZNF441 RP13-104F24.1 RTKN2 ILDR1 MTAP RP11-478C6.6 SLC15A2 PHF10 ECHDC1 RAB17 LRRC3 CTSH MPP7 AC004967.7 OFD1P6Y RO60 RP11-760D2.7 XRCC6P2 PIGA USP32P2 RP11-114G11.3 AC073072.1 MECOM MBIP PTPN2
